retinitis pigmentosa 49
Mus musculus, Alliance of Genome Resources disease annotations

A retinitis pigmentosa that has material basis in mutation in the CNGA1 gene on chromosome 4p12.

Identifier: DOID:0110377
Synonyms: CNGA1-RELATED RETINOPATHY; progressive retinal atrophy, CNGA1-related; progressive retinal atrophy, due to CNGA1; RP49
Parent terms: is a retinitis pigmentosa
Evidence codes: IEA electronic annotation; TAS traceable author statement

Associated genes (2):
- Cnga1 (cyclic nucleotide gated channel alpha 1): implicated, TAS (Cnga1<m1Mhda>) PMID:36115851 | implicated via orthology, IEA based on CNGA1 (Hsa)
- rd24: implicated, TAS (rd24)
